# Abortion, Habitual

Organism: Homo sapiens
Source: Harmonizome dataset HuGE Navigator Gene-Phenotype Associations
Set type: phenotype
Association: gene-phenotype associations by automated GWAS curation
Measurement: genetic association by text-mining

Genes (194):
ABCB1, ACE, ACHE, ACVR1, ADA, ADAD1, ADIPOQ, ADRA2B, AGT, AGTR1, ANGPT2, ANXA5, APOB, APOE, AR, ARNT, BRCA1, BRCA2, C4BPA, CAT, CCR5, CD14, CD46, CD55, CGB5,
CGB8, CNOT1, COMT, CPB2, CTLA4, CXCL8, CXCR1, CYP17A1, CYP19A1, CYP1A1, CYP1A2, CYP1B1, CYP2D6, DICER1, DNMT3L, DROSHA, ECA1, EGFR, ESR1, ESR2, F12, F13A1, F2, F5, F7,
F8, FAS, FASLG, FBLN1, FGB, FSHR, GCLC, GP6, GPX4, GSTA1, GSTK1, GSTM1, GSTO1, GSTO2, GSTP1, GSTT1, H19, HIF1A, HLA-A, HLA-B, HLA-C, HLA-DQA1, HLA-DQB1, HLA-DRA, HLA-DRB1,
HLA-DRB3, HLA-DRB4, HLA-DRB5, HLA-E, HLA-G, HMOX1, HRG, HSD3B1, IDO1, IFNG, IGF2, IGF2R, IGFBP4, IL10, IL10RA, IL12A, IL17A, IL18, IL1A, IL1B, IL1R1, IL1RN, IL21, IL4, IL6,
INHA, ITGA2, ITGB3, JAK2, KDR, KDSR, KHDC3L, KIR2DL1, KIR2DL2, KIR2DL3, KIR2DL4, KIR2DL5A, KIR2DP1, KIR2DS1, KIR2DS2, KIR2DS3, KIR2DS4, KIR2DS5, KIR3DL1, KIR3DL2, KIR3DL3, KIR3DP1, KIR3DS1, LEP, LEPR,
LHCGR, LIF, LTA, MBL2, MDM2, MIR125A, MIR146A, MIR149, MIR196A2, MIR499A, MMP1, MMP2, MMP3, MMP9, MSH4, MTHFD1, MTHFR, MTR, MTRR, NFE2L2, NLRP2, NLRP7, NOS3, NR3C1, OGG1,
PAPPA, PDE8B, PGR, PLAT, PRL, PRLR, PROC, PROCR, PROK1, PROKR1, PROKR2, PROZ, RAN, RETN, SERPINA10, SERPINA6, SERPINC1, SERPINE1, SHBG, SLC19A1, SOD2, SRC, STAT3, SULF1, SYCP3,
TFPI, TGFB1, THBD, THRB, TIMP1, TIMP2, TIMP3, TIMP4, TNF, TNFRSF1A, TP53, TPH1, TSHR, TYMS, UCP2, USP26, VEGFA, VHL, XPO5
